Status epilepticus
Homo sapiens, Human Phenotype Ontology gene annotations

Status epilepticus is a type of prolonged seizure resulting either from the failure of the mechanisms responsible for seizure termination or from the initiation of mechanisms which lead to abnormally prolonged seizures (after time point t1). It is a condition that can have long-term consequences (after time point t2), including neuronal death, neuronal injury, and alteration of neuronal networks, depending on the type and duration of seizures.

Identifier: HP:0002133
Synonyms: Prolonged seizure; Repeated seizure without recovery; Repeated seizures without recovery between them
Parent terms: is a Seizure
Child terms with annotated genes: Status epilepticus without prominent motor symptoms (29); Febrile status epilepticus (2); Status epilepticus with prominent motor symptoms (33); Refractory status epilepticus (3)

Genes with this phenotype in their diseases (207):
- NEXMIF: X-linked intellectual disability, Cantagrel type (OMIM:300912)
- SLC19A3: Infantile spasms-psychomotor retardation-progressive brain atrophy-basal ganglia disease syndrome (ORPHA:263410, occasional)
- FDXR: multiple mitochondrial dysfunctions syndrome 9B (OMIM:620887, 1/1)
- KCNQ2: Self-limited infantile epilepsy (ORPHA:306, very rare); Self-limited neonatal epilepsy (ORPHA:1949, very rare)
- CCDC88A: PEHO-like syndrome (OMIM:617507, 3/3)
- NDUFA8: mitochondrial complex I deficiency, nuclear type 37 (OMIM:619272, 1/2)
- CYFIP2: Non-specific early-onset epileptic encephalopathy (ORPHA:442835, very rare)
- HEPACAM: Megalencephalic leukoencephalopathy with subcortical cysts (ORPHA:2478, occasional)
- GRIN2B: intellectual developmental disorder, autosomal dominant 6, with or without seizures (OMIM:613970, 1/1)
- ARX: X-linked spasticity-intellectual disability-epilepsy syndrome (ORPHA:3175, very frequent)
- EEF1A2: Non-specific early-onset epileptic encephalopathy (ORPHA:442835, very rare)
- SMARCAL1: Schimke immuno-osseous dysplasia (ORPHA:1830, occasional)
- ALDH7A1 (aldehyde dehydrogenase 7 family member A1): pyridoxine-dependent epilepsy caused by ALDH7A1 mutant (OMIM:266100, 2/8); Pyridoxine-dependent-developmental and epileptic encephalopathy (ORPHA:3006, frequent)
- RNU4ATAC: microcephalic osteodysplastic primordial dwarfism type I (OMIM:210710, 1/10); Microcephalic osteodysplastic primordial dwarfism types I and III (ORPHA:2636, very frequent)
- UCP2: Hyperinsulinism due to UCP2 deficiency (ORPHA:276556, occasional)
- ABCC8: Autosomal dominant hyperinsulinism due to SUR1 deficiency (ORPHA:276575, occasional)
- ADGRV1: Genetic epilepsy with febrile seizure plus (ORPHA:36387, very rare)
- TSC1: Tuberous sclerosis complex (ORPHA:805, frequent)
- TBK1 (TANK binding kinase 1): autoinflammation with arthritis and vasculitis (OMIM:620880, 1/4); Herpes simplex virus encephalitis (ORPHA:1930, occasional)
- BSCL2 (BSCL2 lipid droplet biogenesis associated, seipin): Progressive encephalopathy-severe neurodegeneration-lipodystrophy syndrome (ORPHA:363400, very rare)
- KCNJ11: Autosomal dominant hyperinsulinism due to Kir6.2 deficiency (ORPHA:276580, occasional)
- GRIA4 (glutamate ionotropic receptor AMPA type subunit 4): neurodevelopmental disorder with or without seizures and gait abnormalities (OMIM:617864, 1/5)
- GRIA3: X-linked intellectual disability due to GRIA3 mutations (ORPHA:364028, occasional)
- NDUFB11: Microphthalmia with linear skin defects syndrome (ORPHA:2556, occasional)
- MRM2 (mitochondrial rRNA methyltransferase 2): mitochondrial DNA depletion syndrome 17 (OMIM:618567, 1/1)
- GABBR2: Non-specific early-onset epileptic encephalopathy (ORPHA:442835, very rare)
- CAD: developmental and epileptic encephalopathy, 50 (OMIM:616457, 2/5)
- SLC2A1: Alternating hemiplegia of childhood (ORPHA:2131, occasional); Classic glucose transporter type 1 deficiency syndrome (ORPHA:71277, very frequent)
- EEFSEC: neurodevelopmental disorder with progressive spasticity and brain abnormalities (OMIM:621102, 1/9)
- PPP2R5C (protein phosphatase 2 regulatory subunit B'gamma): Houge-Janssens syndrome 4 (OMIM:621185, 4/13)
- LMNB2: progressive myoclonic epilepsy type 9 (OMIM:616540, 1/2)
- QARS1: diffuse cerebral and cerebellar atrophy - intractable seizures - progressive microcephaly syndrome (OMIM:615760, 1/4)
- GET4: congenital disorder of glycosylation, type IIy (OMIM:620200, 1/1)
- DIS3L2 (DIS3 like 3'-5' exoribonuclease 2): Perlman syndrome (ORPHA:2849, occasional)
- ATP6V0A2 (ATPase H+ transporting V0 subunit a2): Wrinkly skin syndrome (ORPHA:2834, frequent)
- GPAA1: Neurodevelopmental delay-seizures-ophthalmic anomalies-osteopenia-cerebellar atrophy syndrome (ORPHA:529665, very rare)
- GNB1: intellectual developmental disorder, autosomal dominant 42 (OMIM:616973, 2/13)
- PET100 (PET100 cytochrome c oxidase chaperone): mitochondrial complex IV deficiency, nuclear type 12 (OMIM:619055, 2/10)
- FOXG1: Non-specific early-onset epileptic encephalopathy (ORPHA:442835, very rare)
- TBC1D24: Progressive myoclonic epilepsy with dystonia (ORPHA:352596, frequent); developmental and epileptic encephalopathy, 16 (OMIM:615338)
- COX10: mitochondrial complex IV deficiency, nuclear type 3 (OMIM:619046, 1/1)
- RHOBTB2: developmental and epileptic encephalopathy, 64 (OMIM:618004, 4/10); Alternating hemiplegia of childhood (ORPHA:2131, occasional)
- SLC13A5: Non-specific early-onset epileptic encephalopathy (ORPHA:442835, very rare); developmental and epileptic encephalopathy, 25 (OMIM:615905, 5/6)
- SYNGAP1: Non-specific early-onset epileptic encephalopathy (ORPHA:442835, very rare)
- SATB1: KOHLSCHUTTER-TONZ SYNDROME-LIKE (OMIM:619229, 3/25)
- GABRA1: Juvenile myoclonic epilepsy (ORPHA:307, very rare); developmental and epileptic encephalopathy, 19 (OMIM:615744, 4/5)
- ATXN10: Spinocerebellar ataxia type 10 (ORPHA:98761, occasional)
- NECAP1: Non-specific early-onset epileptic encephalopathy (ORPHA:442835, very rare)
- WDR4 (WDR4 tRNA N7-guanosine methyltransferase non-catalytic subunit): microcephaly, growth deficiency, seizures, and brain malformations (OMIM:618346, 1/2)
- UBA5: Non-specific early-onset epileptic encephalopathy (ORPHA:442835, very rare)
- IARS2: Leigh syndrome (ORPHA:506, very rare)
- GABRD: Juvenile myoclonic epilepsy (ORPHA:307, very rare); Genetic epilepsy with febrile seizure plus (ORPHA:36387, very rare)
- ATP1A2: Familial or sporadic hemiplegic migraine (ORPHA:569, very rare); Non-specific early-onset epileptic encephalopathy (ORPHA:442835, very rare); Alternating hemiplegia of childhood (ORPHA:2131, occasional)
- TWNK: mitochondrial DNA depletion syndrome 7 (hepatocerebral type) (OMIM:271245, 2/2)
- TRAK1: Non-specific early-onset epileptic encephalopathy (ORPHA:442835, very rare); developmental and epileptic encephalopathy, 68 (OMIM:618201)
- DALRD3: Non-specific early-onset epileptic encephalopathy (ORPHA:442835, very rare)
- ECE1: Hirschsprung disease, cardiac defects, and autonomic dysfunction (OMIM:613870, 1/1)
- SLC32A1: Genetic epilepsy with febrile seizure plus (ORPHA:36387, very rare); developmental and epileptic encephalopathy 114 (OMIM:620774, 1/4)
- NUS1: Non-specific early-onset epileptic encephalopathy (ORPHA:442835, very rare); congenital disorder of glycosylation, type Iaa (OMIM:617082, 2/2)
- FZR1 (fizzy and cell division cycle 20 related 1): Non-specific early-onset epileptic encephalopathy (ORPHA:442835, very rare)
- CARS2: Combined oxidative phosphorylation defect type 27 (ORPHA:477774, frequent); combined oxidative phosphorylation defect type 27 (OMIM:616672, 1/1)
- AARS1: Non-specific early-onset epileptic encephalopathy (ORPHA:442835, very rare)
- FBXO28: Non-specific early-onset epileptic encephalopathy (ORPHA:442835, very rare)
- PIK3CA: Hemimegalencephaly (ORPHA:99802, occasional)
- ACTL6B: Non-specific early-onset epileptic encephalopathy (ORPHA:442835, very rare)
- SVBP: neurodevelopmental disorder with ataxia, hypotonia, and microcephaly (OMIM:618569, 1/8)
- MDGA2: Non-specific early-onset epileptic encephalopathy (ORPHA:442835, very rare); developmental and epileptic encephalopathy 122 (OMIM:621608, 5/8)
- DEAF1: intellectual disability-epilepsy-extrapyramidal syndrome (OMIM:617171, 1/3); Intellectual disability-epilepsy-extrapyramidal syndrome (ORPHA:468620, occasional)
- SCN1B: Genetic epilepsy with febrile seizure plus (ORPHA:36387, very rare)
- TRAPPC2L: encephalopathy, progressive, early-onset, with episodic rhabdomyolysis (OMIM:618331, 2/2)
- SYNJ1 (synaptojanin 1): Non-specific early-onset epileptic encephalopathy (ORPHA:442835, very rare)
- YWHAG: developmental and epileptic encephalopathy, 56 (OMIM:617665, 1/4); Non-specific early-onset epileptic encephalopathy (ORPHA:442835, very rare)
- NDUFA6: mitochondrial complex I deficiency, nuclear type 33 (OMIM:618253, 2/4)
- SMARCA2 (SWI/SNF related BAF chromatin remodeling complex subunit ATPase 2): Nicolaides-Baraitser syndrome (ORPHA:3051, frequent)
- AKT3: Hemimegalencephaly (ORPHA:99802, occasional)
- MICU1: proximal myopathy with extrapyramidal signs (OMIM:615673, 1/1)
- GABRA5: Non-specific early-onset epileptic encephalopathy (ORPHA:442835, very rare); developmental and epileptic encephalopathy, 79 (OMIM:618559, 1/2)
- KCNT1: autosomal dominant nocturnal frontal lobe epilepsy 5 (OMIM:615005, occasional); developmental and epileptic encephalopathy, 14 (OMIM:614959)
- FH: fumaric aciduria (OMIM:606812)
- GRIN2D: Non-specific early-onset epileptic encephalopathy (ORPHA:442835, very rare)
- GLYCTK: D-glyceric aciduria (OMIM:220120, 1/3)
- FGF13: Genetic epilepsy with febrile seizure plus (ORPHA:36387, very rare)
- EHMT1: Kleefstra syndrome due to 9q34 microdeletion (ORPHA:96147, frequent)
- TIMM50 (translocase of inner mitochondrial membrane 50): 3-methylglutaconic aciduria type 9 (ORPHA:505216, very frequent)
- DHCR24 (24-dehydrocholesterol reductase): Desmosterolosis (ORPHA:35107, frequent)
- UGGT1: Congenital disorder of glycosylation, type IICC (OMIM:621381, 1/1)
- RNU2-2: developmental and epileptic encephalopathy 119 (OMIM:621304, 8/15)
- COX7B: Microphthalmia with linear skin defects syndrome (ORPHA:2556, occasional)
- RFC4: Morimoto-Ryu-Malicdan neuromuscular syndrome (OMIM:621010, 1/1)
- SZT2: Non-specific early-onset epileptic encephalopathy (ORPHA:442835, very rare)
- COQ2 (coenzyme Q2, polyprenyltransferase): coenzyme Q10 deficiency, primary, 1 (OMIM:607426, 1/1)
- UPB1: beta-ureidopropionase deficiency (OMIM:613161, 1/4)
- PCDH19: developmental and epileptic encephalopathy, 9 (OMIM:300088); PCDH19 clustering epilepsy (ORPHA:714652, frequent)
- FIG4: bilateral parasagittal parieto-occipital polymicrogyria (OMIM:612691, 2/6)
- NOTCH3 (notch receptor 3): autosomal recessive cerebral arteriopathy with subcortical infarcts and leukoencephalopathy 1 (OMIM:621295, 1/1)
- TLR3: Herpes simplex virus encephalitis (ORPHA:1930, occasional)
- DNM1L: DNM1L-related encephalopathy due to mitochondrial and peroxisomal fission defect (ORPHA:330050, frequent); encephalopathy, lethal, due to defective mitochondrial peroxisomal fission 1 (OMIM:614388, 1/1)
- CDK19: Non-specific early-onset epileptic encephalopathy (ORPHA:442835, very rare)
- SLC38A3: Non-specific early-onset epileptic encephalopathy (ORPHA:442835, very rare)
- KIF11: Microcephaly-chorioretinopathy-lymphedema syndrome (ORPHA:2526, occasional)
- COG8 (component of oligomeric golgi complex 8): COG8-congenital disorder of glycosylation (OMIM:611182, 1/1)
- NFU1: hereditary spastic paraplegia 93 (OMIM:620938, 1/1)
- UNC13A: neurodevelopmental disorder with speech delay, movement abnormalities, and seizures (OMIM:621456, 2/5)
- CACNA1B: Non-specific early-onset epileptic encephalopathy (ORPHA:442835, very rare)
- ATP6V1A: Non-specific early-onset epileptic encephalopathy (ORPHA:442835, very rare)
- SON: ZTTK syndrome (OMIM:617140, 1/20)
- STX1B: Genetic epilepsy with febrile seizure plus (ORPHA:36387, very rare)
- DEPDC5 (DEP domain containing 5, GATOR1 subcomplex subunit): Non-specific early-onset epileptic encephalopathy (ORPHA:442835, very rare)
- PGM2L1: neurodevelopmental disorder with hypotonia, dysmorphic facies, and skin abnormalities (OMIM:620191, 1/4)
- GABRB2: Non-specific early-onset epileptic encephalopathy (ORPHA:442835, very rare)
- NTRK2: developmental and epileptic encephalopathy, 58 (OMIM:617830, 2/4); Non-specific early-onset epileptic encephalopathy (ORPHA:442835, very rare)
- PRRT2: Self-limited infantile epilepsy (ORPHA:306, very rare); Familial or sporadic hemiplegic migraine (ORPHA:569, very rare); Genetic epilepsy with febrile seizure plus (ORPHA:36387, very rare)
- SCN9A: Genetic epilepsy with febrile seizure plus (ORPHA:36387, very rare)
- CARS1: microcephaly, developmental delay, and brittle hair syndrome (OMIM:618891, 1/4)
- PNPO: Pyridoxamine-5-phosphate deficiency-developmental and epileptic encephalopathy (ORPHA:79096, very frequent)
- NARS2: combined oxidative phosphorylation defect type 24 (OMIM:616239)
- TANGO2: recurrent metabolic encephalomyopathic crises-rhabdomyolysis-cardiac arrhythmia-intellectual disability syndrome (OMIM:616878, 1/1)
- CLCN2: Juvenile myoclonic epilepsy (ORPHA:307, very rare)
- ELFN1: Dursun-Ozgul neurodevelopmental syndrome (OMIM:621344, 1/6)
- GPRC5B (G protein-coupled receptor class C group 5 member B): Megalencephalic leukoencephalopathy with subcortical cysts (ORPHA:2478, occasional)
- PIGS: glycosylphosphatidylinositol biosynthesis defect 18 (OMIM:618143, 5/6)
- KCNB1: Non-specific early-onset epileptic encephalopathy (ORPHA:442835, very rare)
- SLC1A2: Non-specific early-onset epileptic encephalopathy (ORPHA:442835, very rare)
- NHLRC1 (NHL repeat containing E3 ubiquitin protein ligase 1): Lafora disease (ORPHA:501, frequent)
- MECP2: intellectual developmental disorder, X-linked, syndromic, Lubs type (OMIM:300260, 5/5)
- CTSD: neuronal ceroid lipofuscinosis 10 (OMIM:610127)
- MLC1: Megalencephalic leukoencephalopathy with subcortical cysts (ORPHA:2478, occasional)
- ARV1: developmental and epileptic encephalopathy, 38 (OMIM:617020, 1/1)
- GRIN1: Bilateral generalized polymicrogyria (ORPHA:208447, occasional)
- TMEM63B: developmental and epileptic encephalopathy 118 (OMIM:621250, 3/3)
- CNTNAP2: cortical dysplasia-focal epilepsy syndrome (OMIM:610042, 3/9)
- SCN1A: developmental and epileptic encephalopathy, 6A (OMIM:607208); Familial or sporadic hemiplegic migraine (ORPHA:569, very rare); Non-specific early-onset epileptic encephalopathy (ORPHA:442835, very rare); 1 more
- GABRG2: Non-specific early-onset epileptic encephalopathy (ORPHA:442835, very rare); Genetic epilepsy with febrile seizure plus (ORPHA:36387, very rare)
- EFHC1 (EF-hand domain containing 1): juvenile myoclonic epilepsy (OMIM:254770); Juvenile myoclonic epilepsy (ORPHA:307, very rare); Juvenile absence epilepsy (ORPHA:1941, occasional)
- PUM1: neurodevelopmental disorder with motor abnormalities, seizures, and facial dysmorphism (OMIM:620719, 2/5)
- AP3B2: developmental and epileptic encephalopathy, 48 (OMIM:617276, 4/8); Non-specific early-onset epileptic encephalopathy (ORPHA:442835, very rare)
- PLPBP (pyridoxal phosphate binding protein): Pyridoxine-dependent-developmental and epileptic encephalopathy (ORPHA:3006, frequent)
- KCNC2: Non-specific early-onset epileptic encephalopathy (ORPHA:442835, very rare)
- CRELD1: Jeffries-Lakhani neurodevelopmental syndrome (OMIM:620771, 6/18)
- HCN1: developmental and epileptic encephalopathy, 24 (OMIM:615871, 4/6); Non-specific early-onset epileptic encephalopathy (ORPHA:442835, very rare); Genetic epilepsy with febrile seizure plus (ORPHA:36387, very rare)
- UQCC2: mitochondrial complex III deficiency nuclear type 7 (OMIM:615824, 1/1)
- DTYMK: neurodegeneration, childhood-onset, with progressive microcephaly (OMIM:619847, 1/2)
- KCNA2 (potassium voltage-gated channel subfamily A member 2): Non-specific early-onset epileptic encephalopathy (ORPHA:442835, very rare)
- EPM2A: Lafora disease (ORPHA:501, frequent)
- ALDH4A1: Hyperprolinemia type 2 (ORPHA:79101, occasional)
- TBC1D20: Warburg micro syndrome 4 (OMIM:615663, 1/7)
- CPA6: Genetic epilepsy with febrile seizure plus (ORPHA:36387, very rare)
- CACNA2D1: Non-specific early-onset epileptic encephalopathy (ORPHA:442835, very rare)
- TRAF3: Herpes simplex virus encephalitis (ORPHA:1930, occasional)
- MTOR: Hemimegalencephaly (ORPHA:99802, occasional)
- SLC12A5: developmental and epileptic encephalopathy, 34 (OMIM:616645)
- AQP4: megalencephalic leukoencephalopathy with subcortical cysts 4, remitting (OMIM:620448, 1/2); Megalencephalic leukoencephalopathy with subcortical cysts (ORPHA:2478, occasional)
- SCN2A: Self-limited infantile epilepsy (ORPHA:306, very rare); episodic ataxia, type 9 (OMIM:618924, 1/1); Genetic epilepsy with febrile seizure plus (ORPHA:36387, very rare); 2 more
- APTX: coenzyme Q10 deficiency, primary, 1 (OMIM:607426, 1/1)
- SLC25A12 (solute carrier family 25 member 12): developmental and epileptic encephalopathy, 39 (OMIM:612949, 1/2)
- PACS2: developmental and epileptic encephalopathy, 66 (OMIM:618067, 2/13); Non-specific early-onset epileptic encephalopathy (ORPHA:442835, very rare)
- STRADA: Polyhydramnios-megalencephaly-symptomatic epilepsy syndrome (ORPHA:500533, occasional)
- PSAP: Gaucher disease due to saposin C deficiency (OMIM:610539, 1/1)
- CACNA1E: developmental and epileptic encephalopathy, 69 (OMIM:618285, 2/30)
- ATP1A3: alternating hemiplegia of childhood 2 (OMIM:614820); developmental and epileptic encephalopathy 99 (OMIM:619606, 8/16); Non-specific early-onset epileptic encephalopathy (ORPHA:442835, very rare); 1 more
- UNC93B1: Herpes simplex virus encephalitis (ORPHA:1930, occasional)
- LGI1: developmental and epileptic encephalopathy 121 (OMIM:621475, 5/6)
- KCNH5: Non-specific early-onset epileptic encephalopathy (ORPHA:442835, very rare); developmental and epileptic encephalopathy 112 (OMIM:620537, 3/22)
- AGO1: neurodevelopmental disorder with language delay and behavioral abnormalities, with or without seizures (OMIM:620292, 1/1)
- AMACR (alpha-methylacyl-CoA racemase): alpha-methylacyl-CoA racemase deficiency (OMIM:614307)
- KLHL20: neurodevelopmental disorder with early-onset seizures, facial dysmorphism, and behavioral abnormalities (OMIM:621390, 3/3)
- JRK: Juvenile myoclonic epilepsy (ORPHA:307, very rare)
- ALDH5A1: Succinic semialdehyde dehydrogenase deficiency (ORPHA:22, frequent); succinic semialdehyde dehydrogenase deficiency (OMIM:271980)
- STXBP1: developmental and epileptic encephalopathy, 4 (OMIM:612164)
- POLG: mitochondrial DNA depletion syndrome 4a (OMIM:203700, 1/3)
- BCL10: immunodeficiency 37 (OMIM:616098, 1/1)
- ATP1A1: hypomagnesemia, seizures, and impaired intellectual development 2 (OMIM:618314, 2/3); Primary hypomagnesemia-refractory seizures-intellectual disability syndrome (ORPHA:564178, frequent)
- SLC1A3 (solute carrier family 1 member 3): Alternating hemiplegia of childhood (ORPHA:2131, occasional)
- UFSP2: Non-specific early-onset epileptic encephalopathy (ORPHA:442835, very rare)
- KCNQ3: Juvenile myoclonic epilepsy (ORPHA:307, very rare); Self-limited infantile epilepsy (ORPHA:306, very rare); Self-limited neonatal epilepsy (ORPHA:1949, very rare)
- TSC2: Tuberous sclerosis complex (ORPHA:805, frequent)
- PRODH: hyperprolinemia type 1 (OMIM:239500)
- SCN8A: Self-limited infantile epilepsy (ORPHA:306, very rare); Non-specific early-onset epileptic encephalopathy (ORPHA:442835, very rare)
- CILK1 (ciliogenesis associated kinase 1): Juvenile myoclonic epilepsy (ORPHA:307, very rare)
- JKAMP: neurodevelopmental disorder with seizures and impaired intellectual and language development (OMIM:621533, 5/5)
- IFNG (interferon gamma): Tuberous sclerosis complex (ORPHA:805, frequent)
- DHDDS: Non-specific early-onset epileptic encephalopathy (ORPHA:442835, very rare); (OMIM:621567, 1/1)
- PIGA: multiple congenital anomalies-hypotonia-seizures syndrome 2 (OMIM:300868, 3/3); NEURODEVELOPMENTAL DISORDER WITH EPILEPSY AND HEMOCHROMATOSIS (OMIM:301072, 1/5)
- FGF12: developmental and epileptic encephalopathy, 47 (OMIM:617166, 1/2); Non-specific early-onset epileptic encephalopathy (ORPHA:442835, very rare)
- HCCS: Microphthalmia with linear skin defects syndrome (ORPHA:2556, occasional)
- IQSEC1: intellectual developmental disorder with short stature and behavioral abnormalities (OMIM:618687, 3/5)
- CELF2: Non-specific early-onset epileptic encephalopathy (ORPHA:442835, very rare)
- CACNB4: Juvenile myoclonic epilepsy (ORPHA:307, very rare)
- CNKSR2: Non-specific early-onset epileptic encephalopathy (ORPHA:442835, very rare)
- ST3GAL5: GM3 synthase deficiency (OMIM:609056)
- CHD2: developmental and epileptic encephalopathy 94 (OMIM:615369, 2/6)
- TICAM1: Herpes simplex virus encephalitis (ORPHA:1930, occasional)
- VPS51: pontocerebellar hypoplasia, type 13 (OMIM:618606, 1/1)
- GRM7: neurodevelopmental disorder with seizures, hypotonia, and brain imaging abnormalities (OMIM:618922, 4/8)
- KCNMA1: Liang-Wang syndrome (OMIM:618729, 1/9)
- WWOX: developmental and epileptic encephalopathy, 28 (OMIM:616211, 1/1)
- ITPA: developmental and epileptic encephalopathy, 35 (OMIM:616647)
- MT-TL2: Alternating hemiplegia of childhood (ORPHA:2131, occasional)
- PARS2: Non-specific early-onset epileptic encephalopathy (ORPHA:442835, very rare)
- CLTC (clathrin heavy chain): Non-specific early-onset epileptic encephalopathy (ORPHA:442835, very rare)
- SCN3A: Non-specific early-onset epileptic encephalopathy (ORPHA:442835, very rare)
- PPP3CA: developmental and epileptic encephalopathy 91 (OMIM:617711, 1/6); Non-specific early-onset epileptic encephalopathy (ORPHA:442835, very rare)
- CACNA1A: Familial or sporadic hemiplegic migraine (ORPHA:569, very rare); Non-specific early-onset epileptic encephalopathy (ORPHA:442835, very rare); Alternating hemiplegia of childhood (ORPHA:2131, occasional)
- VARS1: neurodevelopmental disorder with microcephaly, seizures, and cortical atrophy (OMIM:617802, 1/2)
- RRM2B: mitochondrial DNA depletion syndrome 8a (OMIM:612075, 1/7)
- DNM1: Non-specific early-onset epileptic encephalopathy (ORPHA:442835, very rare)
- GABRA2: Non-specific early-onset epileptic encephalopathy (ORPHA:442835, very rare); developmental and epileptic encephalopathy, 78 (OMIM:618557, 3/5)

Genes in whose patients this phenotype was looked for and not seen (1):
- TBCK (TBC1 domain containing kinase): hypotonia, infantile, with psychomotor retardation and characteristic facies 3 (OMIM:616900, 0/11)

Further genes annotated to more specific terms (23):
ADORA2A CDKN1B PEX5 ASAH1 GOSR2 CDKN2B ODC1 CLN6 ATP5PO MEN1 HNRNPU KCTD7 RNU6ATAC COQ8A GRIN2A MAST3 PDE2A VAMP2 ZFHX3 OPA1 BRAT1 TEFM PDSS2
